Organism: Macaca mulatta
Source: Gene Ontology annotations
Aspect: molecular function
Evidence codes: IBA biological aspect of ancestor; IEA electronic annotation

Genes annotated directly (1):
- MPI: enables, IEA; IBA

GO term: mannose-6-phosphate isomerase activity
Catalysis of the reaction: D-mannose 6-phosphate = D-fructose 6-phosphate.
Identifier: GO:0004476
Parent terms: is a intramolecular oxidoreductase activity, interconverting aldoses and ketoses
